Organism: Homo sapiens
Source: miEAA, TransmiR Transcription factors precursor

microRNAs (2):
hsa-mir-663a hsa-mir-142

microRNA set: EGR2
